# ear morphogenesis (GO:0042471)

Organism: Danio rerio
Source: FishEnrichr library GO Biological Process GeneRIF Predicted zscore
Set type: genes predicted for the term from their co-expression with genes already linked to it

Genes (84):
adgrg6 and1 and2 apela asb11 atp2b1a bmp4 bmp7a boc brd2a ccnd1 cdkn1bb cdon col1a1a col2a1b col4a5 col4a6 crabp2a cxcr4a ddx39ab dkc1 dla dlx1a dlx2a dvl2
ebf3a elavl1a etv4 etv5b ezh2 fbl fbln1 fgfr1a fgfr2 fgfrl1b flot2a foxg1a foxh1 fzd7a gli2a gpc4 hapln1a hdac1 hes1 hey1 hmcn2 id1 igf2bp1 jun mmp11a
mych nanog nipblb nog2 notch3 nr2f1a pbx4 pcdh18b pcna plrg1 pou5f3 rac1a rap1aa s1pr1 sae1 sfrp1a slc43a1a smarca4a smo snai1a snu13b snw1 sox11a sox19a sox5
sox9a sp5l stm tbx16 tfap2a vap vgll4l vox vrtn
